# Aortic valve disorder

Organism: Homo sapiens
Source: DisGeNET, curated associations
Class: Disease or Syndrome

Associated genes (4):
- NOTCH1 (notch receptor 1): score 0.36; ORPHANET; 1 papers
- NKX2-5 (NK2 homeobox 5): score 0.30; ORPHANET; 1 papers
- SMAD6 (SMAD family member 6): score 0.30; ORPHANET; 1 papers
- GATA5 (GATA binding protein 5): score 0.30; ORPHANET; 1 papers

UMLS: C1260873
